# Acute lymphoblastic leukemia with lymphomatous features

Organism: Homo sapiens
Source: DisGeNET, all sources
Class: Neoplastic Process

Score 0.1 to 0.3 (6):
- ABL1 (ABL proto-oncogene 1, non-receptor tyrosine kinase)
- FGFR1 (fibroblast growth factor receptor 1)
- IL7R (interleukin 7 receptor)
- JAK1 (Janus kinase 1)
- JAK2 (Janus kinase 2)
- CRLF2 (cytokine receptor like factor 2)

Score below 0.1, mostly text-mined (1):
- MTAP (methylthioadenosine phosphorylase)

UMLS: C1855472
